Golgi membrane
Candidozyma auris, Gene Ontology annotations

The lipid bilayer surrounding any of the compartments of the Golgi apparatus.

Identifier: GO:0000139
Synonyms: Golgi apparatus membrane
Parent terms: is a bounding membrane of organelle; part of Golgi apparatus
Child terms with annotated genes: mannan polymerase complex (2)
Aspect: cellular component
Evidence codes: IEA electronic annotation

Genes annotated directly: located in, IEA (8):
B9J08_000473, B9J08_000756, B9J08_001608, B9J08_001804, B9J08_001907, B9J08_003776, B9J08_005095, CJI97_005301

Further genes annotated to more specific terms (2):
- B9J08_000132
- B9J08_001916
